Organism: Bos taurus
Source: Gene Ontology annotations
Aspect: biological process
Evidence codes: IEA electronic annotation

Genes annotated directly (1):
- CERT1 (ceramide transporter 1): involved in, IEA

GO term: intermembrane sphingolipid transfer
The transport of sphingolipids between membranes in which a sphingolipid molecule is transported through an aqueous phase from the outer leaflet of a donor membrane to the outer leaflet of an acceptor membrane. This process does not require metabolic energy and can be either spontaneous or mediated by lipid transfer proteins (LTPs).
Identifier: GO:0120012
Parent terms: is a nitrogen compound transport; is a intermembrane lipid transfer
